Organism: Danio rerio
Source: Alliance of Genome Resources disease annotations
Evidence codes: IEA electronic annotation

Associated genes (1):
- acad9 (acyl-CoA dehydrogenase family, member 9): implicated via orthology, IEA based on ACAD9 (Hsa), Acad9 (Mmu), Egm (Dme)

Disease: nuclear type mitochondrial complex I deficiency 20
A nuclear type mitochondrial complex I deficiency characterized by infantile onset of acute metabolic acidosis, hypertrophic cardiomyopathy, and muscle weakness associated with deficiency of mitochondrial complex I activity in muscle, liver, and fibroblasts that has material basis in homozygous or compound heterozygous mutation in the ACAD9 gene on chromosome 3q21.3.
Identifier: DOID:0112072
Synonyms: ACAD9 deficiency; ACAD9-RELATED CONDITION; ACAD9-RELATED DISORDERS; Acyl-CoA dehydrogenase 9 deficiency; deficiency of acyl-CoA dehydrogenase family, member 9; MC1DN20
Parent terms: is a autosomal recessive disease; is a nuclear type mitochondrial complex I deficiency; is a hypertrophic cardiomyopathy; is a Acidoses; is a Muscle Weakness; is a amino acid metabolic disorder
